Organism: Homo sapiens
Source: Rat Genome Database Pathway Ontology annotations
Evidence codes: EXP inferred from experiment

Genes annotated directly: EXP from SMPDB (17):
AMDHD2 CHIT1 CMAS GFPT1 GNE GNPDA1 GNPNAT1 HEXA HK1 NAGK NANP NANS NPL PGM3 RENBP SLC17A5 UAP1

Pathway: french type sialuria pathway
Alterations in the biosynthetic pathway of sialic acid (N-acetylneuraminic acid) lead to its excessive accumulation in the urine, resulting in several phenotypes.
Identifier: PW:0001702
Synonyms: french type sialuria disease pathway
Parent terms: is a sialic acid storage disease pathway
